metal resistance: normal (nickel(2+))
Candida albicans SC5314, Candida Genome Database phenotype annotations

Parent terms: is a metal resistance: normal

Genes whose perturbation gives this phenotype (1):
- PEP7 (Pep7p): null, heterozygous diploid, classical genetics PMID:17005990
